# hsa-miR-30e-5p

Organism: Homo sapiens
Source: ENCORI (starBase), predicted sites supported by Argonaute CLIP-seq

Targets (1636):
AASDHPPT ABCC10 ABCE1 ABHD2 ABI2 ABL1 ABRACL AC004687.2 AC007192.1 AC013489.1 AC019117.1 AC055839.2 AC069544.1 AC073508.2 AC087632.2 AC093423.3 AC099850.2 AC107871.1 AC118553.2 AC132217.2 AC135178.3 AC244197.3 ACAP2 ACAT2 ACBD5
ACP1 ACP2 ACTN1 ACTR10 ACTR1A ACVR1 ADAM10 ADAM19 ADAM9 ADAMTS9 ADARB1 ADD1 ADGRA3 ADGRL3 ADGRL4 ADNP ADO ADORA2B ADPRHL1 ADRB2 AFAP1 AFF1 AFF3 AFF4 AGFG2
AGO1 AGO2 AHNAK AHR AIDA AK3 AK4 AKAP10 AKAP11 AKAP6 AKIRIN1 AKT1 AL049629.2 AL135905.2 AL138752.2 AL445685.3 ALDH1A3 ALDH2 ALDH9A1 ALG10B ALG13 ALG9 ALPK3 AMOTL1 AMOTL2
ANKRA2 ANKRD17 ANKRD52 ANLN ANTXR1 AP1S2 AP2A1 AP3S1 AP4E1 APAF1 APBB2 APLP2 APOLD1 ARCN1 ARF3 ARF4 ARF6 ARHGAP11A ARHGAP29 ARHGEF6 ARID1A ARID3A ARID4B ARID5B ARIH1
ARL4A ARL5B ARL6IP1 ARL8B ARLN ARPC5 ARRDC4 ASAP2 ASB2 ASCC3 ASCL1 ATAD1 ATAD2B ATF1 ATG12 ATL2 ATL3 ATOSA ATP11B ATP11C ATP2A2 ATP2B1 ATP2B2 ATP5MJ ATP5PB
ATP6V1B2 ATP7A ATP7B ATP8B1 ATP8B2 ATRN ATXN1 AVL9 AZIN1 B3GNT5 B4GALT1 B4GALT5 B4GALT6 BACH1 BAG2 BAG4 BAHD1 BAZ1A BAZ2B BCAP29 BCL10 BCL2 BCL2L1 BCL6 BCL9
BCLAF1 BCOR BDKRB2 BIRC6 BLOC1S5-TXNDC5 BLOC1S6 BLTP3A BMPR2 BNC2 BNIP3L BPTF BRCA1 BRD1 BRD3 BRIX1 BRWD1 BRWD3 BSN BTBD10 BTBD7 BUB3 BX470111.1 C10orf88 C12orf76 C19orf12
C21orf91 C2orf72 C3orf38 C4orf46 C6orf89 C8orf44-SGK3 C8orf76 CACNB2 CADM2 CADPS CALD1 CALM1 CALML4 CALU CAMK2D CAMK2N1 CAMK2N2 CAMK4 CAMSAP1 CAND1 CAPN7 CAPZA1 CARNMT1 CASP3 CBFB
CBLB CBX1 CBX2 CBX3 CBX7 CBX8 CCDC117 CCDC43 CCDC50 CCDC6 CCDC71L CCDC97 CCNA1 CCNA2 CCND2 CCNE2 CCNF CCNJL CCNT2 CCNY CCP110 CD151 CD164 CD248 CD2AP
CD46 CD59 CD80 CD9 CD99 CDC34 CDC37L1 CDC42BPA CDC42SE1 CDC50A CDCA7 CDCA8 CDK12 CDK17 CDK6 CDX2 CECR2 CELF3 CELSR3 CENPQ CEP112 CEP120 CEP15 CEP170B CEP350
CERK CFDP1 CFL2 CHD1 CHD7 CHD9 CHI3L1 CHIC1 CHKA CHML CHMP1B CHMP2B CHMP3 CHMP4B CHORDC1 CHRM3 CHST2 CILK1 CISD2 CKAP2 CKAP5 CKS2 CLCC1 CLCF1 CLDN12
CLDND1 CLNS1A CLOCK CLTC CMAS CMC4 CMTM4 CNKSR2 CNOT6 CNOT7 CNOT9 COL12A1 COL13A1 COL9A3 COMMD2 COPS7B COQ7 COTL1 CPD CPE CPEB2 CPEB3 CPEB4 CPNE8 CPOX
CPSF2 CPSF6 CPSF7 CREBZF CREG1 CREM CRKL CRLF3 CSNK1G1 CSNK2A1 CTDSPL2 CTH CTHRC1 CTNNB1 CTPS1 CTPS2 CTRL CTTNBP2NL CUL2 CUL4B CWC25 CYB561 CYCS CYP51A1 CYRIA
CZIB DAG1 DBF4 DCBLD1 DCTN4 DCUN1D1 DCUN1D3 DCUN1D4 DDAH1 DDHD2 DDI2 DDIT4 DDX46 DDX47 DDX5 DENND11 DENND4C DEPDC1B DEPDC5 DERL1 DESI2 DET1 DGKH DGKZ DHX36
DHX40 DIP2B DIPK2A DKC1 DLG2 DLG5 DLGAP1 DLGAP4 DLX1 DMXL2 DNAJB11 DNAJB4 DNAJC13 DNAJC8 DNMT3A DOC2A DOCK1 DOCK10 DOCK4 DOCK7 DOLPP1 DORIP1 DPY19L1 DPY19L3 DPYSL2
DR1 DSCC1 DSG2 DSTYK DTWD1 DUS4L-BCAP29 DYNC1LI2 DYNLT3 E2F3 E2F7 EAF1 ECT2 EDC3 EDEM3 EDIL3 EDNRA EEA1 EED EEF1A1 EEF2K EEIG1 EFCAB14 EFNA3 EFR3A EGFR
EGLN2 EGLN3 EGR3 EHF EIF1AX EIF2B1 EIF4G2 ELF1 ELK3 ELK4 ELL2 ELMO1 ELMOD2 ELOVL2 ELOVL5 ELOVL6 ELOVL7 EMC4 EMCN EML1 EML4 ENC1 ENDOD1 ENOX2 ENPP4
ENTPD1 EPB41 EPB41L2 EPB41L4B EPC2 EPDR1 EPG5 EPHA4 EPHA5 ERAP1 ERCC3 ERLEC1 ERLIN1 ERO1A ERRFI1 ESF1 ETNK1 EXD2 EXOC4 EXOSC3 EXTL2 FAF2 FAHD1 FAM107A FAM110B
FAM13A FAM168B FAM169A FAM171A1 FAM199X FAM217B FAM219A FAM220A FAM234B FAM43A FAM81A FAM91A1 FANCF FBXL20 FBXO34 FBXO45 FBXW7 FEM1C FGF5 FHIP2A FIGN FKBP1A FKTN FLT1 FLVCR1
FN1 FNBP4 FNDC3A FNDC3B FNIP1 FNIP2 FOSL2 FOXA1 FOXB1 FOXG1 FOXK1 FOXN2 FOXP4 FRK FRMD4A FRMD6 FRS2 FRZB FSD1L FST FSTL1 FUBP3 FUCA1 FXR1 FYCO1
FYRD1 FYTTD1 FZD3 FZD5 G3BP1 G3BP2 GABRA2 GALNT1 GALNT2 GALNT3 GALNT7 GAN GANC GAREM1 GATM GCLC GCNT2 GFM1 GFOD1 GFPT2 GID4 GIGYF1 GJA1 GLCCI1 GLCE
GLI2 GLUD1 GM2A GMEB2 GMNN GNA13 GNAI2 GNAQ GNPDA1 GNPDA2 GOLGA1 GOLGA4 GOLGA8A GOLGA8B GPATCH2L GPCPD1 GPR157 GPR180 GPRIN3 GPX3 GRB10 GRHL2 GRK5 GRK6 GSKIP
GSPT1 GTF2E2 GTF2H1 GTF3C4 GUCY1A1 GXYLT1 H2AZ2 H3-5 H6PD HBS1L HCFC2 HCLS1 HDDC3 HDGFL3 HDIP1 HECTD3 HECW2 HERC2 HIC2 HIF1AN HIGD1A HIPK1 HIPK2 HLF HNRNPA0
HNRNPA1 HNRNPA2B1 HNRNPA3 HNRNPC HNRNPDL HNRNPUL2 HOXA1 HOXB8 HOXD9 HSPA5 HYCC2 IAH1 IBTK ICMT IDH1 IDS IER2 IFFO2 IFNAR2 IFNGR2 IFNLR1 IGF1R IGF2 IGF2R IKBIP
IKZF2 IL1A IL21R IL6R IL6ST INHBA INO80D INPP4A INSIG1 INTS2 IPMK IPO7 IQGAP1 IQSEC1 IREB2 IRF2BP2 IRF4 IRS1 IRS2 ITGA2 ITGA5 ITGA6 ITGA8 ITGAV ITGB1
ITGB3 ITPK1 ITPRIPL2 ITSN1 JADE2 JAG2 JAK1 JARID2 JDP2 JMJD1C JOSD1 JPT2 JUN JUNB KALRN KATNAL1 KATNBL1 KBTBD6 KCNJ3 KCNRG KCTD12 KCTD20 KCTD3 KCTD5 KDM3A
KDM5A KDM5B KDM6B KHNYN KIAA0040 KIAA0930 KIF11 KIF1A KIF1B KIF3A KIF3C KIF5B KIFBP KLF10 KLF3 KLF9 KLHDC10 KLHL15 KLHL18 KLHL2 KLHL20 KLHL24 KLHL28 KLHL7 KMT2A
KMT2C KMT2D KPNA1 KPNA4 KPNA6 KPNB1 KRAS KRT8 KXD1 LAMA1 LAMC1 LARP1 LARP4 LATS1 LATS2 LBR LCLAT1 LCOR LDB3 LDHA LDLR LEPR LEPROTL1 LIF LIFR
LIMCH1 LIMS1 LIN28B LIN7C LMAN1 LMBR1 LMBR1L LMLN LMNB2 LMO3 LMOD3 LNPK LONRF1 LONRF2 LOX LPCAT1 LPCAT2 LPGAT1 LPP LRCH2 LRP6 LRRC8B LRRC8C LRRC8D LRRFIP2
LSM14B LYPLA1 LYPLAL1 LYRM7 MAF MAFG MAGEE1 MAL MAL2 MAML1 MAN1A1 MAN1A2 MAN1B1 MANBA MANBAL MAOB MAP1LC3B MAP3K12 MAP3K2 MAP3K20 MAP3K21 MAP3K5 MAP3K7 MAP4K4 MAP9
MAPK1 MAPK8 MAPKBP1 MAPRE1 MARCHF5 MARCHF6 MARCKS MARK3 MARVELD2 MAST2 MAST4 MAT2A MATR3 MBD6 MBLAC2 MBNL1 MBNL2 MBTD1 MCC MCF2L MCFD2 MCU MECP2 MED26 MED28
MED6 MEF2D MEIS2 MESD MEX3B MEX3C MFAP3L MFSD6 MGST2 MIA3 MIB1 MIER2 MIER3 MIGA1 MIMS2 MINPP1 MIS18BP1 MKRN3 MLF2 MLLT10 MLXIP MMD MME MMP16 MOB1B
MOCS3 MON2 MOSMO MOV10 MPHOSPH6 MPZ MPZL2 MPZL3 MRPL19 MRPL35 MSANTD4 MSI2 MSN MTCL2 MTDH MTF2 MTHFD1 MTMR12 MTMR9 MTNAP1 MTPN MTTP MVB12B MYBL2 MYCN
MYDGF MYH10 MYH9 MYO18A MYO1C MYO5A MYO9B MYOZ2 MYPN MYZAP MZT1 NAA25 NAA50 NAB1 NACC1 NACC2 NADK NAP1L1 NAPG NBN NBR1 NCEH1 NCK2 NCOA3 NCOA7
NCS1 NDEL1 NDUFA12 NDUFS5 NEBL NECAB1 NECAP1 NEDD4 NEDD4L NEFL NEIL2 NEK4 NEMP2 NF1 NFAT5 NFIA NFIB NFKBIA NHSL3 NID1 NIFK NIPAL1 NLGN1 NLK NLRP1
NOL12 NOL4L NOTCH1 NOTCH2 NOVA1 NPAS2 NPC1 NR1D2 NR2F2 NR3C1 NR3C2 NR4A2 NR5A2 NR6A1 NRBP1 NRIP1 NRP1 NSD1 NSD2 NT5C3A NT5E NTM NUAK1 NUCB2 NUCKS1
NUDCD3 NUFIP2 NUP58 NUS1 OAZ2 OGA OLR1 ORC2 OSBPL11 OSBPL1A OSBPL3 OSBPL8 OSTM1 OTUD4 OTUD6B OVOL1 OXR1 P4HA1 P4HA2 PABPC4L PAFAH1B2 PALM2AKAP2 PANK3 PAPOLA PAWR
PAX9 PBRM1 PC PCDH10 PCDH19 PCGF3 PCGF5 PCLAF PCM1 PDAP1 PDCD10 PDCD2L PDCD6IP PDCL PDE4D PDE7A PDGFRB PDK4 PDLIM4 PDS5A PDS5B PEAK1 PEDS1 PEG10 PEG3
PELI1 PELO PER2 PEX3 PFN2 PGBD2 PGM1 PGM2L1 PGM3 PGP PGPEP1 PHACTR2 PHAX PHC3 PHETA1 PHF13 PHF20 PHF6 PHTF2 PI4K2B PIAS1 PICALM PIGA PIGT PIK3C2B
PIK3R2 PIN4 PIP4K2A PIP4K2B PITPNB PITX1 PKDCC PLA2G12A PLAG1 PLAGL2 PLCXD2 PLEKHB2 PLEKHM3 PLEKHO2 PLIN3 PLPP6 PLXNA1 PLXNA2 PLXNC1 PMM2 PMP2 PMP22 PNISR PNKD PNMA1
PNRC1 POGLUT3 POLDIP2 POLE3 POLR1A POLR1F POM121 POM121C PON2 POU3F2 PPARGC1A PPARGC1B PPFIA2 PPIL3 PPIL4 PPIP5K2 PPM1A PPM1B PPP1CC PPP1R12A PPP1R12B PPP1R15B PPP1R2 PPP1R3B PPP1R9A
PPP2R1B PPP2R2B PPP3CA PPP3CB PPP3R1 PPP4R2 PPP6R3 PPTC7 PPWD1 PRC1 PRDM1 PRDM13 PREPL PREX1 PRKAA2 PRKACB PRKAR1A PRKX PRLR PROSER1 PROX1 PRP4K PRPF40A PRR14L PRRC2C
PRRG1 PRUNE2 PSD3 PSMD10 PSMD7 PSME3 PSME4 PTAR1 PTEN PTGFRN PTGIS PTK7 PTP4A1 PTPN11 PTPN13 PTPN20 PTPN21 PTPN4 PTTG1IP PUM1 PUM2 PXK QKI QRFPR QSOX2
R3HDM1 RAB10 RAB11A RAB14 RAB15 RAB21 RAB23 RAB2A RAB2B RAB4A RAB7A RAB8A RABGAP1 RABGAP1L RABIF RAD23B RAI14 RALGPS2 RANBP2 RANBP9 RAP1B RAP2B RAP2C RAPGEF2 RAPGEF4
RARB RARG RASA1 RASAL2 RASD1 RASGEF1B RASGRP3 RASSF2 RAVER2 RBAK RBM12 RBM15 RBM15B RBM26 RBM5 RBSN RC3H2 RCHY1 RDH10 RDX RECQL REEP1 REEP3 REEP5 RELL1
REV3L REXO4 RFFL RFX6 RFX7 RGCC RGL1 RHEBL1 RHOB RIMOC1 RLIM RMND5A RNF114 RNF135 RNF138 RNF139 RNF14 RNF144B RNF149 RNF157 RNF168 RNF213 RNF217 RNF220 RNF34
RNF4 RNF44 RNGTT RNMT ROCK2 RORA RPA2 RPL26 RPL37 RPRD1A RPS6KA2 RPS6KC1 RPUSD4 RRAGD RRM2 RRM2B RRP1B RSF1 RSRP1 RTN4R RUBCNL RUNX1 RUNX2 S100PBP SACK1F
SACS SAE1 SALL4 SAMD4A SAMD8 SAMHD1 SAMTOR SAP30 SATB1 SATB2 SBF1 SBK1 SCAMP1 SCML1 SCML2 SCN1A SCN9A SCYL3 SDAD1 SEC22C SEC23A SEC23IP SEC24A SEC24D SEC31A
SEC62 SELENOF SELENOT SEMA5A SEMA6A SEMA6D SENP8 SEPTIN3 SEPTIN7 SEPTIN8 SERINC3 SERP1 SERPINE1 SETD1B SETD2 SETD3 SETD5 SETD7 SFMBT1 SFXN1 SGK3 SGPL1 SH2B3 SH3GL1 SH3KBP1
SH3PXD2A SH3RF1 SIAH2 SIGMAR1 SIK2 SIK3 SIKE1 SIRT1 SIX4 SKIL SKP2 SLC11A2 SLC12A5 SLC22A23 SLC25A36 SLC26A11 SLC29A3 SLC2A14 SLC2A3 SLC30A4 SLC30A7 SLC31A1 SLC33A1 SLC35A5 SLC35B4
SLC35C1 SLC35G2 SLC35H1 SLC36A1 SLC37A3 SLC38A1 SLC38A2 SLC38A7 SLC39A10 SLC39A11 SLC41A1 SLC44A1 SLC4A7 SLC5A3 SLC6A6 SLC6A9 SLC71A1 SLC7A11 SLC7A2 SLC7A5 SLC7A6 SLC9A8 SLITRK3 SMARCD2 SMARCE1
SMC1A SMC4 SMG7 SMG8 SMUG1 SNAI1 SNAI2 SNAPIN SNIP1 SNRNP48 SNTB2 SNU13 SNX10 SNX16 SNX18 SNX2 SNX27 SNX30 SNX8 SOAT1 SOBP SOCS1 SOCS3 SOCS6 SON
SORBS1 SORBS2 SOS1 SOX11 SOX12 SOX4 SOX9 SP1 SP4 SPAG9 SPCS3 SPEN SPG11 SPOCK3 SPPL3 SPRY2 SPRYD3 SPTY2D1 SREK1 SREK1IP1 SRPRA SRSF10 SRSF3 SRSF7 SSBP2
SSR3 SSX2IP ST3GAL5 ST6GAL1 ST8SIA4 STAG2 STARD3 STAT1 STAU1 STC1 STIM2 STK17B STK35 STK39 STRN3 STT3B STX12 STX16 STX6 STX7 STXBP1 SUB1 SUCLG2 SUDS3 SUPT20H
SUPT4H1 SUV39H2 SUZ12 SYBU SYNGR3 SYNJ2 SYNPR SYPL1 SYT11 TAB2 TACC1 TADA2B TANK TAOK1 TASOR2 TBC1D10B TBC1D20 TBC1D2B TBL1X TBPL1 TBX5 TCF4 TCP11L1 TCTN3 TDG
TEAD1 TEK TENM3 TENT2 TENT4B TENT5A TENT5C TET1 TET2 TET3 TFAP2A TFDP1 TGDS TGIF1 THAP12 TIA1 TIMCC TIMP2 TIMP3 TLE1 TM2D2 TM4SF1 TM9SF3 TMC7 TMCC1
TMED10 TMED2 TMED7 TMEM106B TMEM135 TMEM165 TMEM170A TMEM181 TMEM245 TMEM33 TMEM41A TMEM47 TMEM87A TMEM87B TMOD2 TMT1A TMTC1 TMX1 TNFAIP2 TNFRSF10B TNFRSF10D TNFRSF11B TNFSF9 TNKS TNKS2
TNPO1 TNPO3 TNRC6A TNRC6B TNRC6C TOGARAM1 TOMM5 TOMM70 TP53INP1 TPM4 TPP1 TPP2 TPRG1L TRAF3 TRAK1 TRAPPC14 TRAPPC8 TRERF1 TRIAP1 TRIB3 TRIM13 TRIM22 TRIM23 TRIM33 TRIM37
TRIM44 TRIM5 TRIM62 TRIM71 TRIO TRIQK TRIR TRPS1 TSC1 TSEN15 TSPYL4 TTC17 TTC33 TTLL12 TTLL7 TULP3 TULP4 TUSC3 TWF1 TXNDC12 TXNDC5 U2SURP UBA3 UBE2D2 UBE2D3
UBE2F UBE2G1 UBE2J1 UBE2K UBE2O UBE2R2 UBE2V2 UBE3C UBN1 UBN2 UBQLN2 UBR1 UBXN4 UBXN8 UFM1 UGGT1 UGT8 UHMK1 UHRF2 UNKL UPF2 URGCP USO1 USP1 USP14
USP15 USP2 USP21 USP22 USP32 USP34 USP37 USP38 USP45 USP46 USP53 VAMP3 VAPA VASH1 VAT1 VAV2 VBP1 VCF1 VCL VCPKMT VEZT VIM VKORC1L1 VMP1 VPS26B
VPS33A VPS36 VPS41 VWA8 WARS1 WASHC4 WASL WBP1L WDCP WDFY2 WDFY3 WDR1 WDR26 WDR36 WDR37 WDR4 WDR43 WDR44 WDR47 WDR75 WDR82 WDR89 WIPF3 WNT5A WSB1
WWP1 XPO1 XRN1 YBX3 YES1 YME1L1 YOD1 YPEL2 YPEL5 YTHDF2 YTHDF3 YWHAG YWHAZ Z82190.2 ZBED1 ZBTB10 ZBTB11 ZBTB18 ZBTB24 ZBTB34 ZBTB38 ZBTB39 ZBTB40 ZBTB41 ZBTB6
ZBTB7A ZC3H15 ZC3H6 ZC3HAV1 ZCCHC14 ZCCHC2 ZCCHC24 ZCRB1 ZDBF2 ZDHHC17 ZDHHC20 ZEB2 ZFAND5 ZFC3H1 ZFHX3 ZFP1 ZFP36L1 ZFP36L2 ZFX ZFY ZFYVE21 ZFYVE26 ZHX1 ZIC2 ZMYM2
ZMYND8 ZNF12 ZNF148 ZNF184 ZNF264 ZNF268 ZNF286A ZNF318 ZNF367 ZNF398 ZNF451 ZNF460 ZNF480 ZNF507 ZNF518A ZNF521 ZNF566 ZNF585A ZNF608 ZNF614 ZNF644 ZNF664 ZNF680 ZNF711 ZNF746
ZNF761 ZNF770 ZNF805 ZNF827 ZNF862 ZNRF1 ZNRF3 ZRANB2 ZSCAN29 ZSWIM6 ZYG11B
